Nail dysplasia isolated congenital
Homo sapiens, Enrichr library Rare Diseases AutoRIF ARCHS4 Predictions

Set type: genes associated with a disease
Resource: https://amp.pharm.mssm.edu/geneshot/

Genes (200):
ADAM9, ADAMTS12, ADAMTS2, ADGRA2, ADGRA3, ADGRF4, AFAP1, AHNAK2, AJUBA, ALCAM, AMOTL1, ANTXR1, APP, ARHGEF17, ASAP2, ATP2B4, BMP1, BNC1, BPNT2, CA12, CALD1, CALU, CAVIN1, CCDC80, CCN2,
CD109, CDC42BPB, CDH11, CDON, CHST3, CKAP4, CLCA2, CLIC4, CLMP, CNOT12, COL11A1, COL12A1, COL16A1, COL17A1, COL1A1, COL1A2, COL3A1, COL4A2, COL4A4, COL4A5, COL4A6, COL5A2, COL6A1, COL6A3, COL7A1,
COL8A1, COL8A2, COLEC12, CRIM1, CTNNA1, CTNND1, DDR2, DENND2B, DOCK1, DSC3, DSP, DST, EFEMP2, EHD2, EVC, EXOC6B, EXT1, EXT2, FAM114A1, FAT1, FBLIM1, FBN1, FERMT2, FGF10, FKBP10,
FKBP9, FLNB, FN1, FNDC3B, FRMD6, FSTL1, GAS1, GAS6, GATA4, GLIS1, GNG12, GPC1, GPR87, GPX8, HDLBP, HEG1, IRS1, ITGA11, ITGAV, ITGB1, ITGB5, ITGB6, JCAD, KIF13A, KIRREL1,
LAMB1, LAMB2, LAMC1, LAPTM4A, LCNL1, LIMA1, LMO7, LMX1B, LOX, LOXL1, LOXL2, LRIG3, LTBP1, LTBP2, MARVELD1, MGARP, MPZL1, MRC2, MXRA5, MXRA8, MYO1B, MYO1C, MYOC, MYOF, NCKAP1,
NDNF, NDST1, NEO1, NFATC4, NFE2L1, NID1, NID2, NTN4, NXN, NYNRIN, OSMR, P3H2, PALLD, PARVA, PCDHGB5, PCOLCE, PDGFRB, PERP, PLOD1, PLOD2, PLS3, PPFIBP1, PRRX1, PTGFRN, PTK7,
PTPN13, PTPN14, PTPN21, PTPRK, PTPRM, PXDN, RAI14, RCN1, RYK, SASH1, SDC1, SEC61A1, SEMA3C, SEPTIN10, SERPINB5, SERPINH1, SETD7, SH3BP4, SH3PXD2A, SH3PXD2B, SHC1, SLC12A4, SLC20A2, SLC38A2, SLC4A11,
SNX33, SPARC, SRPX2, SYDE1, TAGLN, TANC1, TEAD1, TEAD3, THBS1, THSD4, TIMP2, TJP1, TMTC1, TPBG, TPM4, TRAM2, TRIM29, UACA, USP53, VASN, VCL, WLS, WNT5B, WWC2, YAP1
